Organism: Danio rerio
Source: Gene Ontology annotations
Aspect: biological process
Evidence codes: IMP mutant phenotype; ISS sequence or structural similarity

Genes annotated directly (2):
- rfx6 (regulatory factor X, 6): involved in, ISS
- pax6b (paired box 6b): acts upstream of or within, IMP PMID:20177065; IMP PMID:32867764

GO term: pancreatic epsilon cell differentiation
The process in which relatively unspecialized cells acquire specialized structural and functional features of a pancreatic epsilon cell. A pancreatic epsilon cell is a cell in the pancreas that secretes ghrelin.
Identifier: GO:0090104
Synonyms: pancreatic E cell differentiation
Parent terms: is a enteroendocrine cell differentiation; part of endocrine pancreas development
